cell migration in diencephalon (GO:0061381)
Homo sapiens, miEAA, GO Annotations indirect mature

microRNAs (7):
hsa-miR-3163, hsa-miR-1237-3p, hsa-miR-95-5p, hsa-miR-4446-5p, hsa-miR-6868-3p, hsa-miR-1248, hsa-miR-3121-3p
